IRE1-mediated unfolded protein response
Candida parapsilosis CDC317, Gene Ontology annotations

The series of molecular signals mediated by the endoplasmic reticulum stress sensor IRE1 (Inositol-requiring transmembrane kinase/endonuclease). Begins with activation of IRE1 in response to endoplasmic reticulum (ER) stress, and ends with regulation of a downstream cellular process, e.g. transcription. One target of activated IRE1 is the transcription factor HAC1 in yeast, or XBP1 in mammals; IRE1 cleaves an intron of a mRNA coding for HAC1/XBP1 to generate an activated HAC1/XBP1 transcription factor, which controls the up regulation of UPR-related genes. At least in mammals, IRE1 can also signal through additional intracellular pathways including JNK and NF-kappaB.

Identifier: GO:0036498
Synonyms: endoplasmic reticulum unfolded protein response; IRE1 signaling; IRE1 branch of UPR; UPR signaling by IRE1 stress sensor
Parent terms: is a endoplasmic reticulum unfolded protein response
Aspect: biological process
Evidence codes: IEA electronic annotation

Genes annotated directly (2):
- KAR2 (Hsp70 family ATPase): acts upstream of or within, IEA
- IRE1 (bifunctional endoribonuclease/protein kinase): acts upstream of or within, IEA
